Organism: Homo sapiens
Source: Enrichr library Azimuth Cell Types 2021
Set type: marker genes of a cell type
Resource: https://azimuth.hubmapconsortium.org/

Genes (10):
EYA1 EGFEM1P SCGN LINC01497 KCNIP4 PALMD C8orf34 TNS3 PAX6 TMEM132D

Gene set: PAX6+ LINC01497+ Layer 3-6 GABAergic Neuron CL0000617
